GO term: male meiosis I
Species: Bos taurus
Database: Gene Ontology annotations
Description: A cell cycle process comprising the steps by which a cell progresses through male meiosis I, the first meiotic division in the male germline.
Identifier: GO:0007141
Synonyms: male meiosis I nuclear division
Parent terms: is a meiosis I; is a male meiotic nuclear division
Aspect: biological process
Evidence codes: IBA biological aspect of ancestor; IEA electronic annotation; ISS sequence or structural similarity

Genes annotated directly (5):
- RPL10 (ribosomal protein L10): involved in, IBA
- SLC25A31 (solute carrier family 25 member 31): involved in, IEA; ISS
- DDX4 (DEAD-box helicase 4): involved in, ISS
- RPL10L (ribosomal protein L10 like): involved in, ISS; IBA
- MEIOC (meiosis specific with coiled-coil domain): involved in, IBA; IEA

Genes annotated directly: involved in, IEA (8):
HSF2BP, FOXJ2, BRDT, TDRD9, ZSCAN21, BRCA2, DNMT3L, BTBD18
